Organism: Homo sapiens
Source: Harmonizome dataset COMPARTMENTS Curated Protein Localization Evidence Scores
Set type: cellular component
Association: protein-cellular component associations by integrating evidence from manual literature curation
Measurement: association by literature curation

Genes (4):
- AP3S2 (adaptor related protein complex 3 subunit sigma 2)
- AP3S1 (adaptor related protein complex 3 subunit sigma 1)
- AP3B1 (adaptor related protein complex 3 subunit beta 1)
- AP3B2 (adaptor related protein complex 3 subunit beta 2)

Set: ap-3 adaptor complex
A heterotetrameric AP-type membrane coat adaptor complex that consists of beta3, delta, mu3 and sigma3 subunits and is found associated with endosomal membranes. AP-3 does not appear to associate with clathrin in all organisms. In at least humans, the AP-3 complex can be heterogeneric due to the existence of multiple subunit isoforms encoded by different genes (beta3A and beta3B, mu3A and mu3B, and sigma3A and sigma3B). (Gene Ontology, GO_0030123)
